Organism: Rattus norvegicus
Source: Gene Ontology annotations
Aspect: biological process
Evidence codes: ISO sequence orthology

Genes annotated directly (1):
- Pax2 (paired box 2): involved in, ISO

GO term: optic chiasma development
The developmental process pertaining to the progression of the optic chiasm from its initial formation to the mature structure. The process begins when the pathfinding of the axons of the developing optic nerve cause some axons to cross at the midline of the brain and ends when the axons are mature.
Identifier: GO:0061360
Synonyms: optic chiasm development
Parent terms: is a animal gross anatomical part developmental process; part of optic nerve development
